Organism: Caenorhabditis elegans
Source: WormEnrichr library Coexpression Predicted GO Biological Process 2018
Set type: genes predicted for the term from their co-expression with genes already linked to it

Genes (200):
ccb-1, F10E7.9, sbt-1, scd-2, tig-2, npr-27, dgk-1, twk-43, cdka-1, lim-4, nlp-1, unc-36, unc-13, unc-8, unc-80, deg-3, npr-28, unc-25, unc-9, snet-1, unc-103, sad-1, dyn-1, unc-10, bug-1,
snt-3, frm-3, lgc-46, inpp-1, pde-1, flp-11, mec-7, glr-1, cpna-5, gnrr-4, acy-1, tom-1, F54C9.7, mps-1, gbb-2, F21D12.3, mec-2, nmr-1, aat-5, kin-2, slo-1, avr-14, marc-5, sol-1, unc-86,
daf-37, cho-1, ceh-24, egl-2, aex-6, gar-3, lgc-39, twk-29, dop-2, cat-1, unc-41, kvs-1, ser-7, unc-79, gpa-14, lgc-58, mec-18, unc-14, egl-23, acr-12, dat-1, lin-2, mec-9, kin-29, unc-58,
tbc-8, plc-1, ser-2, tyra-2, lgc-57, mod-1, dyc-1, tbc-16, ubc-17, rimb-1, snt-1, jnk-1, olrn-1, snt-4, acy-2, lgc-38, unc-49, qui-1, snn-1, cwp-5, gbb-1, cha-1, dop-5, lgc-56, clip-1,
lev-1, egl-47, acr-2, unc-17, pdfr-1, irk-1, sulp-1, ptl-1, rga-6, sng-1, gpa-3, tpa-1, pde-3, rab-3, mec-4, unc-4, hif-1, kin-1, nlp-14, tyra-3, tmc-1, unc-104, cka-2, rbf-1, aex-3,
mec-3, tag-180, glr-3, cal-4, cpna-4, npr-18, npr-16, ckk-1, ida-1, lite-1, snt-7, twnk-1, gcy-32, eat-4, klu-1, glc-3, gpa-7, gar-1, egl-36, tbc-18, daf-7, unc-77, syd-1, trp-1, mgl-3,
gar-2, nca-2, kcc-2, unc-18, gpa-2, acr-19, npr-3, trk-1, slo-2, flp-9, pde-4, flp-1, unc-43, bbs-8, twk-17, unc-47, glr-5, flp-12, unc-2, lgc-30, madd-4, F43C9.2, trp-2, ckr-2, egl-21,
sta-1, unc-7, lron-14, amt-3, lgc-41, lgc-4, abts-3, tax-6, cab-1, ncx-4, che-12, rgs-3, lad-2, gpcp-1, rab-37, kcnl-2, cmk-1, dop-3, cdkl-1, gcy-8, mec-17, ubc-21, mec-1, dop-1, flp-18

Gene list: ion transmembrane transport (GO:0034220)
